# Ehlers-Danlos syndrome spondylodysplastic type 2

Organism: Rattus norvegicus
Source: Alliance of Genome Resources disease annotations
Evidence codes: IEA electronic annotation

An Ehlers-Danlos syndrome that is characterized by aged appearance, developmental delay, short stature, craniofacial disproportion, generalized osteopenia, defective wound healing, hypermobile joints, hypotonic muscles, and loose but elastic skin and has material basis in compound heterozygous mutation in the B3GALT6 gene.

Associated genes (1):
- B3galt6 (Beta-1,3-galactosyltransferase 6): implicated via orthology, IEA based on B3GALT6 (Hsa)

Identifier: DOID:0050802
Synonyms: EDSP2; EDSSPD2; Ehlers-Danlos syndrome, progeroid type, 2
Parent terms: is a autosomal recessive disease; is a Ehlers-Danlos syndrome
